autophagosome membrane
Homo sapiens, miEAA, miRPathDB GO Cellular component mature

microRNAs (8):
hsa-miR-1257, hsa-miR-195-5p, hsa-miR-30a-5p, hsa-miR-4253, hsa-miR-4294, hsa-miR-4761-3p, hsa-miR-595, hsa-miR-6862-5p
